Organism: Bos taurus
Source: Gene Ontology annotations
Aspect: biological process
Evidence codes: IEA electronic annotation

Genes annotated directly (1):
- ROCK1 (Rho associated coiled-coil containing protein kinase 1): involved in, IEA

Further genes annotated to more specific terms (14):
ACE, ACTN2, AGT, AGTR1, AGTR2, AGTRAP, AHCYL1, CA2, CAMK2A, MAS1, PRKCD, RELA, SLC30A10, SRC

GO term: response to angiotensin
Any process that results in a change in state or activity of a cell or an organism (in terms of movement, secretion, enzyme production, gene expression, etc.) as a result of an angiotensin stimulus. Angiotensin is any of three physiologically active peptides (angiotensin II, III, or IV) processed from angiotensinogen.
Identifier: GO:1990776
Parent terms: is a response to peptide hormone
Child terms with annotated genes: cellular response to angiotensin (14)
